GO term: base-excision repair, AP site formation via deaminated base removal
Species: Canis lupus familiaris
Database: Gene Ontology annotations
Description: A base-excision repair, AP site formation process occurring via excision of a deaminated base.
Identifier: GO:0097510
Parent terms: is a base-excision repair, AP site formation
Aspect: biological process
Evidence codes: IBA biological aspect of ancestor; IEA electronic annotation

Genes annotated directly (2):
- UNG (uracil DNA glycosylase): involved in, IBA; IEA
- A0A8I3PR69: involved in, IBA; IEA
